Set: klk2
Species: Homo sapiens
Database: Harmonizome dataset GeneRIF Biological Term Annotations
Description: kallikrein-related peptidase 2. This gene encodes a member of the grandular kallikrein protein family. Kallikreins are a subgroup of serine proteases that are clustered on chromosome 19. Members of this family are involved in a diverse array of biological functions. The protein encoded by this gene is a highly active trypsin-like serine protease that selectively cleaves at arginine residues. This protein is primarily expressed in prostatic tissue and is responsible for cleaving pro-prostate-specific antigen into its enzymatically active form. This gene is highly expressed in prostate tumor cells and may be a prognostic maker for prostate cancer risk. Alternate splicing results in both coding and non-coding transcript variants. [provided by RefSeq, Jan 2012] (NCBI Entrez Gene Database, 3817)
Set type: biological term
Association: gene-biological term associations from literature-supported statements describing functions of genes
Measurement: association by literature curation

Genes (14):
KLK15, ATF7IP, KLK3, MSMB, KLK1, KLK7, KLK8, NCOA4, KLK10, KLK2, KLK5, KLK6, KLK13, KLK14
